DNA-binding transcription activator activity
Candidozyma auris, Gene Ontology annotations

A DNA-binding transcription factor activity that activates or increases transcription of specific gene sets.

Identifier: GO:0001216
Parent terms: is a DNA-binding transcription factor activity
Child terms with annotated genes: DNA-binding transcription activator activity, RNA polymerase II-specific (6)
Aspect: molecular function
Evidence codes: IDA direct assay; IMP mutant phenotype

Genes annotated directly (7):
- CRZ2: enables, IMP PMID:40638387
- MRR1: enables, IMP PMID:35473297
- MSN4 (stress-responsive transcriptional activator MSN2): enables, IMP PMID:40638387
- RCA1 (Rca1p): enables, IMP PMID:40638387
- RPN4 (stress-regulated transcription factor): enables, IDA PMID:38014938
- TAC1b: enables, IMP PMID:32321822
- WOR1 (transcription factor WOR1): enables, IMP PMID:40638387

Further genes annotated to more specific terms (6):
- B9J08_000234
- B9J08_000805
- B9J08_001300
- B9J08_002912
- B9J08_004457
- UPC2 (Upc2p)
